Organism: Homo sapiens
Source: Harmonizome dataset GO Cellular Component Annotations 2015
Set type: cellular component

Genes (1):
WBP2NL

Gene set: perinuclear theca
A condensed cytoplasmic structure that covers the nucleus of mammalian spermatozoa except for a narrow zone around the insertion of the tail. It shows two distinct regions, a subacrosomal layer and, continuing caudally beyond the acrosomic system, the postacrosomal sheath. The perinuclear theca has been considered a cytoskeletal scaffold responsible for maintaining the overall architecture of the mature sperm head; however, recent studies indicate that the bulk of its constituent proteins are not traditional cytoskeletal proteins but rather a variety of cytosolic proteins. (Gene Ontology, GO_0033011)
Link: http://amigo.geneontology.org/amigo/term/GO:0033011
